GO term: ethanolamine transport
Species: Sus scrofa
Database: Gene Ontology annotations
Description: The directed movement of ethanolamine into, out of or within a cell, or between cells, by means of some agent such as a transporter or pore. Ethanolamine (2-aminoethanol, monoethanolamine) is an amino alcohol that occurs widely in living organisms as a constituent of certain types of phospholipids, such as phosphatidylethanolamine.
Identifier: GO:0034229
Synonyms: 2-aminoethanol transport; monoethanolamine transport
Parent terms: is a amine transport; is a organic hydroxy compound transport
Aspect: biological process
Evidence codes: IEA electronic annotation; ISS sequence or structural similarity

Genes annotated directly (3):
- FLVCR1 (FLVCR choline and heme transporter 1): involved in, IEA
- FLVCR2 (FLVCR heme transporter 2): involved in, IEA
- SLC44A2 (solute carrier family 44 member 2): involved in, IEA; ISS
